microRNA set: calcium:sodium antiporter activity (GO:0005432)
Species: Mus musculus
Database: miEAA, GO Annotations indirect mature

microRNAs (50):
mmu-miR-218-5p, mmu-miR-2136, mmu-miR-495-3p, mmu-miR-339-5p, mmu-miR-764-5p, mmu-miR-466l-5p, mmu-miR-669l-5p, mmu-miR-467g, mmu-miR-3089-5p, mmu-miR-467f, mmu-miR-804, mmu-miR-344d-3p, mmu-miR-466q, mmu-let-7b-5p, mmu-miR-1195, mmu-miR-297b-3p, mmu-miR-5104, mmu-miR-1192, mmu-miR-669c-3p, mmu-miR-466f-3p, mmu-miR-669f-5p, mmu-miR-466n-3p, mmu-miR-1199-5p, mmu-miR-3097-5p, mmu-miR-466e-3p,
mmu-miR-466d-5p, mmu-miR-3065-5p, mmu-miR-669f-3p, mmu-miR-466a-3p, mmu-miR-466k, mmu-miR-10a-5p, mmu-miR-1306-5p, mmu-miR-10b-5p, mmu-miR-329-3p, mmu-miR-188-5p, mmu-miR-669p-5p, mmu-miR-3078-5p, mmu-miR-1942, mmu-miR-742-3p, mmu-miR-706, mmu-miR-344e-3p, mmu-miR-669a-5p, mmu-miR-8103, mmu-miR-665-3p, mmu-miR-3071-5p, mmu-miR-362-3p, mmu-miR-410-3p, mmu-miR-466i-5p, mmu-miR-669m-3p, mmu-miR-466d-3p
